Organism: Sus scrofa
Source: Gene Ontology annotations
Aspect: molecular function
Evidence codes: IBA biological aspect of ancestor; IEA electronic annotation

Genes annotated directly (2):
- SLC28A2 (solute carrier family 28 member 2): enables, IBA; IEA
- SLC29A2 (solute carrier family 29 member 2): enables, IEA

Further genes annotated to more specific terms (1):
SLC25A26

GO term: purine nucleoside transmembrane transporter activity
Enables the transfer of a purine nucleoside, a purine base covalently bonded to a ribose or deoxyribose sugar, from one side of a membrane to the other.
Identifier: GO:0015211
Parent terms: is a nucleoside transmembrane transporter activity
Child terms with annotated genes: S-adenosyl-L-methionine:S-adenosyl-L-homocysteine antiporter activity (1)
